rRNA (adenine-N1-)-methyltransferase activity
Drosophila melanogaster, Gene Ontology annotations

Catalysis of the reaction: S-adenosyl-L-methionine + adenine(645) in 25S rRNA = S-adenosyl-L-homocysteine + N(1)-methyladenine(645) in 25S rRNA.

Identifier: GO:0106142
Parent terms: is a rRNA (adenine) methyltransferase activity
Aspect: molecular function
Evidence codes: IBA biological aspect of ancestor

Genes annotated directly (1):
- CG7137 (uncharacterized protein): enables, IBA
